microRNA set: FAM195B
Species: Homo sapiens
Database: miEAA, NPInter mature

microRNAs (11):
hsa-miR-1248 hsa-miR-185-3p hsa-miR-18a-3p hsa-miR-3151-5p hsa-miR-339-3p hsa-miR-378a-3p hsa-miR-504-5p hsa-miR-505-3p hsa-miR-637 hsa-miR-670-3p hsa-miR-92a-2-5p
